Organism: Pseudomonas aeruginosa PAO1
Source: Gene Ontology annotations
Aspect: biological process
Evidence codes: IBA biological aspect of ancestor; IDA direct assay; IEA electronic annotation; IMP mutant phenotype

Genes annotated directly (6):
- PA4652 (hypothetical protein): involved in, IBA
- cupC3 (usher CupC3): involved in, IBA
- cupB3 (usher CupB3): involved in, IBA
- cupA3 (usher CupA3): involved in, IMP PMID:11381121; IMP PMID:15090530; IBA
- cupA2 (chaperone CupA2): involved in, IMP PMID:11381121
- fliD (B-type flagellar hook-associated protein): involved in, IDA PMID:9488388; IEA

Genes annotated directly: involved in, IEA (11):
- PA0497 (hypothetical protein)
- pilA (type 4 fimbrial protein PilA)
- PA0498 (hypothetical protein)
- PA4650 (hypothetical protein)
- cupA4 (fimbrial subunit CupA4)
- cupA1 (fimbrial subunit CupA1)
- PA2407
- PA5284 (hypothetical protein)
- cupB1 (fimbrial subunit CupB1)
- cupC1 (fimbrial subunit CupC1)
- cupB6 (fimbrial subunit CupB6)

Further genes annotated to more specific terms (13):
- PA3177 (hypothetical protein)
- PA1851 (hypothetical protein)
- PA2870 (hypothetical protein)
- typA (regulatory protein TypA)
- PA1107 (hypothetical protein)
- PA0169 (hypothetical protein)
- PA5487 (hypothetical protein)
- PA3343 (hypothetical protein)
- PA0290 (hypothetical protein)
- PA4332 (hypothetical protein)
- wspR (two-component response regulator)
- PA4843 (two-component response regulator)
- lecA (PA-I galactophilic lectin)

GO term: cell adhesion
The attachment of a cell, either to another cell or to an underlying substrate such as the extracellular matrix, via cell adhesion molecules.
Identifier: GO:0007155
Parent terms: is a cellular process
Child terms with annotated genes: cell-substrate adhesion (18); cell-cell adhesion (1)
